# Respiratory system_CT1_plasma cell

Organism: Homo sapiens
Source: Harmonizome dataset HuBMAP ASCT+B Annotations
Set type: cell type
Association: gene-cell type associations from curated genetic association studies
Measurement: association by various assays and literature curation

Genes (11):
DERL3, CD53, KRT20, CD38, CD19, CORO1A, PTPRC, MS4A1, MZB1, SDC1, BANK1

Link: http://purl.obolibrary.org/obo/CL_0000786
